Organism: Nakaseomyces glabratus CBS 138
Source: Gene Ontology annotations
Aspect: biological process
Evidence codes: IEA electronic annotation

Genes annotated directly (1):
- PDX3 (pyridoxamine-phosphate oxidase PDX3): acts upstream of or within, IEA

GO term: pyridoxine biosynthetic process
The chemical reactions and pathways resulting in the formation of pyridoxine, 2-methyl-3-hydroxy-4,5-bis(hydroxymethyl)pyridine, one of the vitamin B6 compounds.
Identifier: GO:0008615
Synonyms: pyridoxine anabolism; pyridoxine biosynthesis; pyridoxine formation; pyridoxine synthesis
Parent terms: is a pyridoxine metabolic process; is a vitamin B6 biosynthetic process
